# Prostatic Hyperplasia

Organism: Homo sapiens
Source: Comparative Toxicogenomics Database

Marker or mechanism genes (4):
- PRL (prolactin): PMID 2208075
- SRD5A2 (steroid 5 alpha-reductase 2): PMID 20823678
- FGF7 (fibroblast growth factor 7): PMID 14999240
- KLK3 (kallikrein related peptidase 3): PMID 21128595

Identifier: MESH:D011470
